Organism: Homo sapiens
Source: miEAA, miRWalk GO mature

microRNAs (154):
hsa-miR-378a-3p hsa-miR-1914-5p hsa-miR-339-3p hsa-miR-504-5p hsa-miR-107 hsa-miR-92b-3p hsa-miR-100-5p hsa-miR-342-3p hsa-miR-130b-5p hsa-miR-30e-3p hsa-miR-31-5p hsa-miR-30e-5p hsa-miR-140-3p hsa-miR-23a-3p hsa-miR-330-3p hsa-miR-1915-5p hsa-miR-502-3p hsa-miR-139-5p hsa-let-7e-5p hsa-miR-652-3p hsa-miR-484 hsa-miR-196a-5p hsa-miR-769-5p hsa-miR-1227-3p hsa-miR-18a-3p
hsa-miR-92a-3p hsa-miR-23b-3p hsa-miR-423-3p hsa-miR-1180-3p hsa-miR-425-5p hsa-miR-421 hsa-miR-124-3p hsa-miR-195-5p hsa-miR-185-5p hsa-miR-361-3p hsa-miR-22-5p hsa-miR-331-3p hsa-miR-34a-5p hsa-miR-769-3p hsa-miR-99b-3p hsa-miR-30d-5p hsa-miR-505-5p hsa-let-7g-5p hsa-miR-125a-5p hsa-miR-3188 hsa-miR-422a hsa-miR-191-5p hsa-let-7b-5p hsa-miR-21-5p hsa-miR-10a-5p
hsa-miR-1301-3p hsa-miR-93-3p hsa-miR-30a-3p hsa-miR-20a-3p hsa-miR-346 hsa-miR-106b-5p hsa-miR-193b-5p hsa-miR-32-5p hsa-miR-106b-3p hsa-miR-92a-1-5p hsa-miR-221-3p hsa-miR-196b-3p hsa-miR-1303 hsa-miR-3176 hsa-miR-155-5p hsa-miR-296-3p hsa-miR-26a-5p hsa-miR-182-5p hsa-miR-18a-5p hsa-let-7a-5p hsa-miR-320a-3p hsa-miR-1229-3p hsa-miR-1307-3p hsa-miR-197-3p hsa-miR-328-3p
hsa-miR-30c-5p hsa-miR-935 hsa-miR-96-5p hsa-miR-182-3p hsa-miR-20a-5p hsa-miR-760 hsa-miR-93-5p hsa-miR-505-3p hsa-miR-10b-5p hsa-miR-148a-3p hsa-miR-378c hsa-miR-24-3p hsa-miR-125b-5p hsa-miR-454-3p hsa-miR-30a-5p hsa-miR-1260b hsa-miR-193a-5p hsa-miR-193b-3p hsa-miR-25-3p hsa-miR-877-5p hsa-miR-501-5p hsa-miR-196a-3p hsa-miR-1296-5p hsa-miR-99a-5p hsa-miR-17-3p
hsa-miR-324-5p hsa-miR-181b-5p hsa-miR-181a-5p hsa-miR-3615 hsa-miR-222-3p hsa-let-7c-5p hsa-miR-132-3p hsa-miR-218-5p hsa-miR-766-3p hsa-miR-221-5p hsa-miR-22-3p hsa-miR-149-5p hsa-miR-17-5p hsa-miR-1250-5p hsa-miR-361-5p hsa-miR-877-3p hsa-miR-183-5p hsa-miR-423-5p hsa-miR-128-3p hsa-miR-99b-5p hsa-miR-15b-5p hsa-miR-33a-5p hsa-miR-301a-3p hsa-miR-29b-3p hsa-miR-455-3p
hsa-miR-940 hsa-miR-27a-3p hsa-miR-3200-3p hsa-miR-29a-3p hsa-miR-204-5p hsa-miR-320b hsa-miR-330-5p hsa-miR-1247-5p hsa-miR-671-5p hsa-miR-324-3p hsa-miR-744-5p hsa-miR-636 hsa-miR-1237-3p hsa-miR-181d-5p hsa-miR-16-5p hsa-miR-3943 hsa-let-7d-5p hsa-miR-7-5p hsa-miR-576-5p hsa-miR-615-3p hsa-miR-941 hsa-miR-3605-3p hsa-miR-26b-5p hsa-miR-30b-5p hsa-miR-186-5p
hsa-miR-1226-3p hsa-miR-25-5p hsa-miR-27b-3p hsa-miR-503-5p

microRNA set: GO0006415 translational termination
